HES7 (hes family bHLH transcription factor 7)
Homo sapiens, ChEA3 tissue library, skin

Content: genes co-expressed with the factor in samples of this tissue

Co-expressed genes (300):
TMC5, CTC1, GBP1P1, SCUBE1, SLC25A48, SULT1A1, CDKL1, GCM1, EMX2, HMGN1P14, DPP6, PCNX2, GPR35, CELF5, LRRC37A, LMO3, USF1, HTATSF1P1, EFR3B, ZNF66, RP4-569D19.5, ADRB1, SIAE, RPS3AP46, CELF4,
MYO3B, RPS2P45, CD3G, PPM1N, LRRC4C, TRIM72, ZNF688, HINT3, KLLN, AC091493.1, AC008686.1, ARHGAP44, PPIL6, MTHFD2P1, CACNA1A, FOXB1, CFAP157, GDPGP1, NIFKP4, SUZ12P1, RP5-928E24.4, MMACHC, ZNF414, LLNLF-187D8.1, AC004386.4,
PCDHB1, FAM110D, BCDIN3D, SYT12, SLC60A2P1, CAMK2B, CNKSR2, TRIM41, RP11-93O17.2, C16orf54, ZNF333, SYCP3, SHOX, DOK2, TBR1, GPR85, RP11-451G4.2, AFMID, DAW1, FBXL17, LYPD4, MIR9-1HG, SERAC1, PCSK6, ALG14,
PDGFA, RAB12, MIA2, CACNA1E, IL1RAPL1, PGBD4, GNPTAB, ABC7-42418200C9.1, RNASEH2B, RPGRIP1, C19orf48P, CRB1, CSF2RA, RHD, AMER3, OPRK1, SFI1, ELAVL3, GRIA4, CTD-2062F14.2, RP11-350G24.2, ZSWIM1, RP5-994D16.11, SLC26A4, KXD1,
HNF1B, RP11-113I24.1, RP11-820K3.2, UBTFL9, ZNF75A, PCDH17, TRO, PPARA, ANKRD13D, SIX3, BTBD7P1, RP11-43P5.1, PDE11A, MON1B, GPLD1, RP11-628J14.1, FGF8, DLX6, PAK5, PTGIR, ANKS4B, RABGGTB, NOL4, PIGX, TIMM50,
RSRC1, STAG2, U2AF1L4, CDC42SE1, CNR2, C9orf78, DCUN1D3, SPATA4, DPP9, ZNF268, ATP8A2, KCNJ3, H2BC26, CHST5, CCNC, ZNF578, MDGA2, MYOG, ZC2HC1C, RPL23A, MS4A10, ADCY9, KLHL30, PPIAL4G, PCDHGB6,
DNASE1, NEK8, RP11-354K4.1, HIF3A, SCAND3, RP11-154D6.2, GRM3, HEPACAM, STK31, RP11-475F14.1, RP11-598G2.1, IGHVIII-25-1, RP11-5K16.3, LL22NC03-102D1.16, WI2-2221J1.1, RP11-726G23.8, IGHVIII-67-3, RAB9AP5, RP11-27G13.5, NUP210P2, RP11-413N13.1, IGLVVII-41-1, AC137675.1, GU182338.2, UBDP1,
RP4-655C5.7, IGHVIII-26-1, UBTFL11, ELOCP10, ELOCP34, CTD-3216D2.4, RP1-81D8.6, IGHVIII-5-1, ELOCP12, ELOCP6, USP9YP33, IGLV3-31, SLC25A1P2, RP11-5C23.4, USP9YP16, GNG5P1, RP11-529J17.5, CH17-223I5.10, TSPY23P, RP11-586K12.5, RP11-373F14.1, RP11-468N14.8, IGHD3OR15-3A, IGHD3OR15-3B, AC010518.2,
REXO1L9P, TRIM60P10Y, DNAJC19P2, IGHVII-67-1, IGLVI-42, RP11-76H14.5, CTD-2057D4.2, AC137527.2, AL049872.1, AC010518.3, AC008641.1, RP11-1437A8.2, NMTRS-TGA3-1, RP11-395E19.5, GU182352.6, IGHVIII-67-2, USP9YP35, AC005042.1, AC006499.9, AC008622.1, AC009121.1, AC011380.1, AC012363.1, AC016734.1, AC018902.1,
AC022210.1, AC026449.1, AC055866.1, AC063956.1, AC063956.2, AC069499.1, AC073130.2, AC104581.1, AC105009.1, AL138751.1, AL158839.1, AL162426.1, AL356135.1, AP001888.1, CH17-184J24.2, CH17-184J24.3, CH17-184J24.4, CH17-220P3.1, CH17-220P3.2, CH17-220P3.3, CR759815.1, CR847794.1, CT476828.15, CT476828.7, CT476828.8,
GU182339.6, GU182343.5, GU182351.11, GU182354.3, GU182354.5, GU182358.3, IGHD1-1, IGHD1-14, IGHD1-20, IGHD1-26, IGHD1-7, IGHD1OR15-1A, IGHD1OR15-1B, IGHD2-21, IGHD4-11, IGHD4-17, IGHD4-23, IGHD4-4, IGHD4OR15-4A, IGHD4OR15-4B, IGHD5-12, IGHD5-18, IGHD5-24, IGHD5-5, IGHD5OR15-5A,
IGHD5OR15-5B, IGHD6-13, IGHD6-19, IGHD6-25, IGHD6-6, IGHD7-27, IGHV1OR16-2, IGHVIII-22-2, REXO1L10P, RP1-66C13.2, RP11-145M9.2, RP11-147B8.3, RP11-157B13.10, RP11-23E10.5, RP11-324E6.8, RP11-32B5.4, RP11-483E23.12, RP11-536P16.11, RP6-166C19.17, RP6-166C19.18, RP6-166C19.20, RP6-166C19.23, SPDYE13, TRBD1, TRDD1
